normal DNA topoisomerase II activity
Schizosaccharomyces pombe, PomBase single-locus phenotype annotations

A molecular function phenotype in which the observed rate of DNA topoisomerase II activity is normal (i.e. indistinguishable from wild type).

Identifier: FYPO:0002053
Synonyms: normal DNA topoisomerase type II (double strand cut, ATP-hydrolyzing) activity
Parent terms: is a normal catalytic activity

Genes whose perturbation gives this phenotype (2):
- nuc1 (DNA-directed RNA polymerase I core subunit Nuc1): nuc1-632 (unknown, Not assayed or wild type, microscopy) PMID:16453724
- top2 (DNA topoisomerase II): top2delta(1-74)-delta-Xba (partial_amino_acid_deletion, Not assayed or wild type, Enzyme assay data) PMID:1332977; top2delta(1-53) (partial_amino_acid_deletion, Not assayed or wild type, Enzyme assay data) PMID:1658625; top2delta-Sma (partial_amino_acid_deletion, Not assayed or wild type, Enzyme assay data) PMID:1332977; 4 more
